Organism: Rattus norvegicus
Source: Rat Genome Database disease ontology annotations
Evidence codes: ISO sequence orthology

Genes annotated directly (14):
- Otoa (otoancorin): ISO from ClinVar PMID:25741868
- Strc (stereocilin): ISO from ClinVar PMID:25741868
- Ush1g (USH1 protein network component sans): ISO from ClinVar PMID:28492532
- Myh9 (myosin, heavy chain 9): ISO PMID:11023810
- Gjb2 (gap junction protein, beta 2): ISO PMID:10633133; ISO PMID:20022641; ISO PMID:21227513; 7 more
- Tmtc2 (transmembrane O-mannosyltransferase targeting cadherins 2): susceptibility, ISO PMID:27311106
- Pnpt1 (polyribonucleotide nucleotidyltransferase 1): ISO PMID:23084290
- Pcdh15 (protocadherin related 15): ISO from ClinVar PMID:23804846
- Prps1 (phosphoribosyl pyrophosphate synthetase 1): ISO from ClinVar PMID:25182139
- Gjb6 (gap junction protein, beta 6): ISO PMID:20022641; ISO PMID:23554706; ISO PMID:23668481
- Gjb3 (gap junction protein, beta 3): ISO PMID:19050930; ISO PMID:9843210
- Gja1 (gap junction protein, alpha 1): ISO PMID:11741837
- Myo3a (myosin IIIA): ISO from ClinVar PMID:25741868
- Slc26a5 (solute carrier family 26 member 5): ISO PMID:23554706

Shown not to apply (2):
- Gjb6 : no association, ISO PMID:21227513; ISO PMID:22186156
- Gjb3 : no association, ISO PMID:15276679

Disease: Nonsyndromic Sensorineural Hearing Loss
Identifier: DOID:9007966
Synonyms: NON-SYNDROMIC HEREDITARY HEARING IMPAIRMENT; nonsyndromic hereditary hearing impairment
Parent terms: is a sensorineural hearing loss
